# OLQsoDR

Organism: Caenorhabditis elegans
Source: Alliance of Genome Resources curated wild-type expression

Quadrant outer labial socket

Genes expressed here (9):
- dpy-31 (Zinc metalloproteinase dpy-31): (Nematoda Life Stage, in situ reporter) PMID:20109220
- inx-12 (Innexin-12): (Nematoda Life Stage, in situ reporter) PMID:19621339
- inx-13 (Innexin): (Nematoda Life Stage, in situ reporter) PMID:19621339
- inx-5 (Innexin-5): (Nematoda Life Stage, in situ reporter) PMID:19621339
- itx-1 (InTestinal NeureXin-like): (Nematoda Life Stage, in situ reporter) PMID:21055481
- lev-8 (AcetylCholine Receptor): (Nematoda Life Stage, in situ reporter) PMID:15773900
- pnc-1 (nicotinamidase): (Nematoda Life Stage, in situ reporter) PMID:24753121
- ptr-10 (SSD domain-containing protein): (Nematoda Life Stage, in situ reporter) PMID:18508862
- unc-7 (Innexin;Innexin unc-7): (Nematoda Life Stage, in situ reporter) PMID:19621339

Identifier: WBbt:0004425
Parent terms: is a OL socket cell; part of anterior ganglion (post); part of OL quadrant dorsal right sensillum
